Organism: Homo sapiens
Source: Harmonizome dataset GO Biological Process Annotations 2025
Set type: biological process
Association: gene-biological process associations from curated gene annotations
Measurement: association by literature curation

Genes (27):
BCDIN3D, BHMT, CSKMT, ETF1, FTSJ3, GSPT1, HENMT1, LCMT1, MEPCE, METTL21A, METTL21C, METTL22, METTL3, MRM2, NSUN6, PCMT1, PRDM12, PRMT1, PRMT2, PRMT8, RBM15, RBM15B, SLC25A26, SNRPB, SNRPD3,
TSLIG3A, TSLIG3B

Gene list: macromolecule methylation
The covalent attachment of a methyl residue to one or more monomeric units in a polypeptide, polynucleotide, polysaccharide, or other biological macromolecule. (Gene Ontology, GO_0043414)
Link: http://amigo.geneontology.org/amigo/term/GO:0043414
